Organism: Danio rerio
Source: Gene Ontology annotations
Aspect: cellular component
Evidence codes: IBA biological aspect of ancestor; IEA electronic annotation; ISS sequence or structural similarity

Genes annotated directly (2):
- ccdc61 (coiled-coil domain containing 61): located in, ISS
- ppp1r42 (protein phosphatase 1, regulatory subunit 42): located in, ISS

Genes annotated directly: is active in, IBA (23):
- ccna1 (cyclin A1)
- ccnd1 (cyclin D1)
- ccne1 (cyclin E1)
- ccnf (cyclin F)
- ccnjl (cyclin J like)
- clasp2 (cytoplasmic linker associated protein 2)
- haus3 (HAUS augmin like complex subunit 3)
- ift38 (intraflagellar transport 38)
- ift46 (intraflagellar transport 46 homolog (Chlamydomonas))
- ift57 (intraflagellar transport 57 homolog (Chlamydomonas))
- kif17 (kinesin family member 17)
- mapre1a (microtubule-associated protein, RP/EB family, member 1a)
- mapre1b (microtubule-associated protein, RP/EB family, member 1b)
- mapre3a (microtubule-associated protein, RP/EB family, member 3a)
- mapre3b (microtubule-associated protein, RP/EB family, member 3b)
- rad51d (RAD51 paralog D)
- si:ch211-195o20.7 (si:ch211-195o20.7)
- si:dkey-243i1.1 (si:dkey-243i1.1)
- specc1 (sperm antigen with calponin homology and coiled-coil domains 1)
- specc1la (sperm antigen with calponin homology and coiled-coil domains 1-like a)
- specc1lb (sperm antigen with calponin homology and coiled-coil domains 1-like b)
- stil (STIL centriolar assembly protein)
- tpgs1 (tubulin polyglutamylase complex subunit 1)

Genes annotated directly: located in, IEA (13):
akap9, cdc14aa, cdc14ab, cdc14b, cep164, cep20, cep43, cetn2, cetn4, cplane2, ninl, pcnt, tubgcp3

Further genes annotated to more specific terms (259):
cibar1, ttc12, poc5, ndc80, birc6, kif2a, ift54, lca5, cstpp1, kiz, cep126, cep85l, b9d1, nek8, saxo6, rttn, limk2, poc1a, fsd1, katna1, haus2, tchp, cep44, ccdc88b, plk4,
cep57l1, alms1, slf1, ttll1, cep162, chek1, cep85, kat2b, cep128, ppp4cb, usp33, dync1li2, arhgef10, atm, kif3a, cep55l, rtraf, tapt1b, rock1, kifc3, hook2, kat2a, bicdl1, flii, rps7,
ccdc22, tubgcp6, ccdc88c, als2a, cep41, gpatch11, pcm1, cep350, bbs5, ahi1, slmapa, cep97, brsk2b, dnm3a, ccdc13, si:ch211-232h12.2, plekha7a, rabep2, cep19, cep120, ckap5, mllt11, cep131, ccdc18, agbl4,
ttc28, cspp1b, bloc1s2, rab11fip3, dctn1b, tacc1, tsga10, dtl, dctn4, kif2c, rpgrb, ppp2r3c, atp6v0d1, cp110, pafah1b1a, ccdc14, daw1, ttbk2a, dync2li1, haus6, crmp1, dync1li1, cfap410, arl3b, ssna1,
cep70, katnal1, mkks, cep72, nek6, odad3, cep170ab, si:ch73-95l15.5, nme7, dctn2, rock2b, lzts2b, spast, rabgap1, cspp1a, tbccd1, ttll9, ippk, tbc1d31, rilp, cep89, agbl2, si:ch211-257p13.3, unc119a1, cep104,
ttll4, cfap20, apc, hook1, hnrnpub, mzt1, cep76, als2b, tbcd, odf2b, lrrc45, ofd1, entr1, luzp1, lats2, arl3a, spata7, rilpl1, yes1, h2ax, ccdc124, wtip, npm1a, mib1, fam110b,
hyls1, dcaf12, trip4, pde4dip, poc1b, aldob, cep192, nin, dnm1b, sirt2, spice1, ndel1a, numa1, clasp1a, topbp1, bccip, bbs4, fam161a, ift172, spout1, rabl3, ift20, cfap96, lzts2a, nek7,
magi2b, cep78, cyldl, dzip1l, bbof1a, wdr90, jtb, cfap263, klhl22, ndel1b, dhx9, aurkb, dctn1a, drc4, cdk5rap2, npm1b, cfap126, cchcr1, snx10a, cfap206, ccdc77, cfap157, lrrcc1, wdr35, plk3,
fbxl7, cyld3, b9d2, ftcd, sass6, ddx11, rpgra, ssx2ipa, dclre1b, zmynd10, cyld, ttll6, ppp1r35, ccdc85b, dcaf1, dzank1, plk2a, ift88, ift122, nup62l, ccsapa, tapt1a, dzip1, lrwd1, bbs2,
cep83, cep63, mastl, micall2b, nme3, mapk3, usp20, kif15, mplkip, ttbk2b, irag2, wdr11, cct8, katnb1, neurl4, ift56, magi2a, si:ch211-140l13.3, pafah1b1b, cep290, ift140, odf2a, cep135, tent5c, cyld2,
map9, herc2, arl2bp, ppp4ca, mzt2b, sdccag8, fign, wrap73, rilpl2

GO term: microtubule organizing center
An intracellular structure that can catalyze gamma-tubulin-dependent microtubule nucleation and that can anchor microtubules by interacting with their minus ends, plus ends or sides.
Identifier: GO:0005815
Synonyms: microtubule organising centre; MTOC
Parent terms: is a cellular anatomical structure; part of microtubule cytoskeleton
Child terms with annotated genes: gamma-tubulin complex (4); centrosome (219); centriole (65); katanin complex (1); interphase microtubule organizing center (1); ciliary basal body (65)
